L-lactate dehydrogenase (LDH)
Therapeutic Target Database, literature-reported target

Gene: LDHA; LDHB; LDHC
Synonyms: Renal carcinoma antigen NY-REN; LDH
Class: Short-chain dehydrogenases reductase
Function: Catalyzes the conversion of lactate to pyruvate and back, as it converts NAD+ to NADH and back. Expressed extensively in body tissues, such as blood cells and heart muscle. Functions asa marker of common injuries and disease such as heart failure  because it is released during tissue damage

Drugs by highest clinical status
Investigative: 3,7-DIHYDROXYNAPHTHALENE-2-CARBOXYLIC ACID (inhibitor); 4-Hydroxy-1,2,5-Oxadiazole-3-Carboxylic Acid (inhibitor); 3-Hydroxyisoxazole-4-Carboxylic Acid (inhibitor); Naphthalene-2,6-disulfonic acid (inhibitor); 4-Hydroxy-1,2,5-Thiadiazole-3-Carboxylic Acid (inhibitor); OXAMATE (inhibitor); Nicotinamide-Adenine-Dinucleotide (inhibitor)
